Regulator: KLF7 (KLF transcription factor 7)
Species: Homo sapiens
Database: RegNetwork

Targets (2):
- FBXO38 (F-box protein 38)
- SLC13A4 (solute carrier family 13 member 4)
